negative regulation of protein secretion
Bos taurus, Gene Ontology annotations

Any process that stops, prevents, or reduces the frequency, rate or extent of the controlled release of a protein from a cell.

Identifier: GO:0050709
Synonyms: down regulation of protein secretion; down-regulation of protein secretion; downregulation of protein secretion
Parent terms: is a regulation of protein secretion; is a negative regulation of protein transport; is a negative regulation of secretion by cell
Regulates: negatively regulates protein secretion
Child terms with annotated genes: negative regulation of insulin secretion (12); negative regulation of Wnt protein secretion (1); negative regulation of secretion of lysosomal enzymes (1); negative regulation of renin secretion into blood stream (1); negative regulation of prolactin secretion (1); negative regulation of matrix metallopeptidase secretion (1)
Aspect: biological process
Evidence codes: IBA biological aspect of ancestor; IEA electronic annotation; ISS sequence or structural similarity

Genes annotated directly (3):
- RHBDF1 (rhomboid 5 homolog 1): involved in, IEA; ISS
- RSAD2 (radical S-adenosyl methionine domain containing 2): involved in, ISS; IEA
- SERGEF (secretion regulating guanine nucleotide exchange factor): involved in, IEA; IBA

Genes annotated directly: involved in, IEA (9):
APOE, DPH3, DRD2, DRD3, DRD4, ERP29, FRMD4A, HMGCR, RHBDF2

Further genes annotated to more specific terms (16):
ABCC8, ADRA2A, CD200, CHGA, F2R, FKBP1B, FOXO1, GHRL, INHBB, IRS1, KCNB1, NR1H3, OPRM1, PIM3, SIRT4, SRRM3
